exocytic insertion of neurotransmitter receptor to postsynaptic membrane (GO:0098967)
Mus musculus, miEAA, GO Annotations indirect mature

microRNAs (22):
mmu-miR-466k, mmu-miR-19a-3p, mmu-miR-466i-3p, mmu-miR-297c-5p, mmu-miR-19b-3p, mmu-miR-425-5p, mmu-miR-466d-5p, mmu-miR-15a-5p, mmu-miR-758-3p, mmu-miR-24-3p, mmu-miR-329-3p, mmu-let-7b-5p, mmu-miR-466l-5p, mmu-miR-9-5p, mmu-miR-149-5p, mmu-miR-297b-5p, mmu-miR-129-5p, mmu-miR-466i-5p, mmu-miR-297a-5p, mmu-miR-362-3p, mmu-miR-34c-5p, mmu-miR-7b-5p
